Set: 14576825-Table1
Species: Homo sapiens
Database: Harmonizome dataset GeneSigDB Published Gene Signatures
Study: PMID:14576825
Link: http://genesigdb.org/genesigdb/signaturedetail.jsp?signatureId=14576825-Table1
Set type: PubMedID
Association: gene-PubMedID associations by PubMedID of publication reporting gene signature
Measurement: association by data aggregation

Genes (8):
CASP10, GDF15, MAP3K14, MMP2, MSH2, PLK3, PPM1D, XRCC4
